Organism: Homo sapiens
Source: Enrichr library Rummagene signatures
Set type: gene sets mined from supplementary tables of open-access papers
Resource: https://rummagene.com/

Labelled down (33):
LSR, CLDN5, PNP, ANGPT2, CRIP2, SLC2A14, PALMD, ESAM, S100A10, SOX17, JAM2, PODXL, EPAS1, SLC2A3, HERPUD1, NFKBIA, FAM107A, TAGLN2, FLT1, BHLHE40, NEDD9, POMP, ITM2A, BSG, SPRY1,
TSC22D1, PLK2, PON2, INSR, PERP, HOPX, RAC1, SEC14L1

Set: PMC8329233-41598 2021 95122 MOESM17 ESM.xlsx-Endothelium Down-Gene
Study: PMC8329233
